Organism: Macaca mulatta
Source: Gene Ontology annotations
Aspect: molecular function
Evidence codes: IBA biological aspect of ancestor; IEA electronic annotation

Genes annotated directly (1):
- MRAP (melanocortin 2 receptor accessory protein): enables, IBA; IEA

GO term: corticotropin hormone receptor binding
Binding to a corticotropin hormone receptor.
Identifier: GO:0031780
Synonyms: ACTH receptor binding; adrenocorticotropin hormone receptor binding; adrenocorticotropin receptor binding; corticotropin receptor binding
Parent terms: is a melanocortin receptor binding
